Organism: Mus musculus
Source: MSigDB 2026.2.Mm, Mammalian Phenotype Ontology

Members (45):
- Afdn (afadin, adherens junction formation factor)
- Amn (amnionless)
- Chrd (chordin)
- Cripto (cripto, EGF-CFC family member)
- Cubn (cubilin)
- Daxx (Fas death domain-associated protein)
- Dctn1 (dynactin 1)
- Ddx11 (DEAD/H box helicase 11)
- Dhx30 (DExH-box helicase 30)
- Dnmt1 (DNA methyltransferase 1)
- Elof1 (ELF1 homolog, elongation factor 1)
- Epb41l5 (erythrocyte membrane protein band 4.1 like 5)
- Fgf8 (fibroblast growth factor 8)
- Fgfr1 (fibroblast growth factor receptor 1)
- Fn1 (fibronectin 1)
- Gcsh (glycine cleavage system protein H (aminomethyl carrier))
- Hsd17b12 (hydroxysteroid (17-beta) dehydrogenase 12)
- Kat2a (K(lysine) acetyltransferase 2A)
- Lefty2 (left-right determination factor 2)
- Map4k4 (mitogen-activated protein kinase kinase kinase kinase 4)
- Mdm4 (MDM4 regulator of p53)
- Mesp1 (mesoderm posterior 1)
- Mesp2 (mesoderm posterior 2)
- Mib1 (MIB E3 ubiquitin protein ligase 1)
- Mthfd1 (methylenetetrahydrofolate dehydrogenase (NADP+ dependent), methenyltetrahydrofolate cyclohydrolase, formyltetrahydrofolate synthase)
- Ncstn (nicastrin)
- Nodal (nodal growth differentiation factor)
- Palb2 (partner and localizer of BRCA2)
- Pdgfra (platelet derived growth factor receptor, alpha polypeptide)
- Pdpk1 (3-phosphoinositide dependent protein kinase 1)
- Plk4 (polo like kinase 4)
- Poglut1 (protein O-glucosyltransferase 1)
- Prkci (protein kinase C, iota)
- Psen1 (presenilin 1)
- Ptk2 (PTK2 protein tyrosine kinase 2)
- Qki (quaking, KH domain containing RNA binding)
- Rac1 (Rac family small GTPase 1)
- Rbm3 (RNA binding motif (RNP1, RRM) protein 3)
- Ripply2 (ripply transcriptional repressor 2)
- Scx (scleraxis scleraxis bHLH transcription factor)
- Slc34a2 (solute carrier family 34 (sodium phosphate), member 2)
- T (brachyury, T-box transcription factor T)
- Tcf7l1 (transcription factor 7 like 1 (T cell specific, HMG box))
- Vcl (vinculin)
- Wnt3a (WNT family member 3A)

Set: MP_FAILURE_OF_SOMITE_DIFFERENTIATION
disorganized or absent somite tissue or somite pattern in development
Exact source: MP:0001690
